nonphotosensitive trichothiodystrophy 4
Homo sapiens, Rat Genome Database disease ontology annotations

A nonphotosensitive trichothiodystrophy that is characterized by brittle hair, short stature, decreased fertility and cognitive impairment without photosensitivity has material basis in mutations in the TTDN1 gene.

Identifier: DOID:0050528
Synonyms: MPLKIP-RELATED DISORDERS; nonphotosensitive trichothiodystrophy 1; Pollitt syndrome; trichorrhexis nodosa syndrome; trichothiodystrophy-neurocutaneous syndrome; trichothiodystrophy-neurotrichocutaneous syndrome of Pollitt
Parent terms: is a autosomal recessive disease; is a nonphotosensitive trichothiodystrophy
Evidence codes: IAGP association of genotype and phenotype

Genes annotated directly (1):
- MPLKIP (M-phase specific PLK1 interacting protein): IAGP from ClinVar; IAGP from OMIM; IAGP from ClinVar PMID:15645389; 4 more
